microRNA set: Casz1
Species: Mus musculus
Database: miEAA, NPInter mature

microRNAs (4):
- mmu-miR-135a-5p
- mmu-miR-135b-5p
- mmu-miR-19a-3p
- mmu-miR-19b-3p
